Organism: Macaca mulatta
Source: Gene Ontology annotations
Aspect: biological process
Evidence codes: ISS sequence or structural similarity

Genes annotated directly (1):
- SPINLW1: involved in, ISS

Further genes annotated to more specific terms (1):
- TIMP1 (TIMP metallopeptidase inhibitor 1)

GO term: negative regulation of peptidase activity
Any process that stops or reduces the rate of peptidase activity, the hydrolysis of peptide bonds within proteins.
Identifier: GO:0010466
Parent terms: is a negative regulation of proteolysis; is a negative regulation of hydrolase activity; is a regulation of peptidase activity
Child terms with annotated genes: negative regulation of endopeptidase activity (1)
